Organism: Danio rerio
Source: Alliance of Genome Resources disease annotations
Evidence codes: IEA electronic annotation

Associated genes (3):
- clcn2a (chloride voltage-gated channel 2a): implicated via orthology, IEA based on Clcn2 (Mmu); IEA based on CLCN2 (Hsa)
- clcn2b (chloride voltage-gated channel 2b): implicated via orthology, IEA based on CLCN2 (Hsa); IEA based on Clcn2 (Mmu)
- clcn2c (chloride voltage-gated channel 2c): implicated via orthology, IEA based on Clcn2 (Mmu); IEA based on CLCN2 (Hsa)

Disease: familial hyperaldosteronism II
A familial hyperaldosteronism characterized by hypertension due to increased aldosterone, often with hypokalemia that has material basis in heterozygous mutation in the CLCN2 gene on chromosome 3q27.
Identifier: DOID:0061249
Synonyms: Familial Hyperaldosteronism, Type II; FH II; HALD2
Parent terms: is a autosomal dominant disease; is a familial hyperaldosteronism
